microRNA: mmu-miR-6951-3p
Species: Mus musculus
Database: DIANA-TarBase v9

Targets supported by HITS-CLIP (1):
Pigm
